Curated Gene Ontology annotations of one organism
Evidence codes: IMP mutant phenotype; IPI physical interaction; ISS sequence or structural similarity

protein binding (molecular function, GO:0005515)
- UL47 (Tegument protein UL47): enables, IPI with UniProtKB:A1A4K3 PMID:22542975; enables, IPI with UniProtKB:P60712 PMID:22542975; enables, IPI with UniProtKB:A1A4K3 (occurs in nucleoplasm) PMID:22542975

host cell cytoplasm (cellular component, GO:0030430)
- UL47: located in, ISS

host cell nucleoplasm (cellular component, GO:0044095)
- UL47: located in, IMP PMID:22542975

host cell nucleus (cellular component, GO:0042025)
- P30020 (Tegument protein VP16 homolog): located in, ISS
- UL47: located in, ISS

viral tegument (cellular component, GO:0019033)
- P30020: located in, ISS
- UL47: located in, ISS

virion membrane (cellular component, GO:0055036)
- gD (Envelope glycoprotein D): located in, ISS

DNA-templated viral transcription (biological process, GO:0039695)
- P30020: involved in, ISS

Organism: Bovine herpesvirus type 1.1 (strain P8-2)
